Organism: Rattus norvegicus
Source: Gene Ontology annotations
Aspect: biological process
Evidence codes: IDA direct assay; IEA electronic annotation; IMP mutant phenotype; ISO sequence orthology

Genes annotated directly (6):
- Bmp10 (bone morphogenetic protein 10): involved in, IEA; ISO
- Edn1 (endothelin 1): involved in, IEA; ISO
- Ep300 (EP300 lysine acetyltransferase): involved in, IMP PMID:12724418
- Mylk3 (myosin light chain kinase 3): involved in, IDA PMID:17885681
- Prkd1 (protein kinase D1): involved in, IMP PMID:16648482
- Prox1 (prospero homeobox 1): involved in, IEA; ISO

GO term: positive regulation of sarcomere organization
Any process that increases the rate, frequency or extent of myofibril assembly by organization of muscle actomyosin into sarcomeres. The sarcomere is the repeating unit of a myofibril in a muscle cell, composed of an array of overlapping thick and thin filaments between two adjacent Z discs.
Identifier: GO:0060298
Synonyms: positive regulation of sarcomere organisation
Parent terms: is a positive regulation of striated muscle cell differentiation; is a positive regulation of cytoskeleton organization; is a regulation of sarcomere organization; is a positive regulation of supramolecular fiber organization
Regulates: positively regulates sarcomere organization
